Organism: Homo sapiens
Source: Harmonizome dataset Rummagene Transcription Factor Associations 2026
Set type: transcription factor
Association: gene-transcription factor associations from automated text-mining of biomedical literature
Measurement: association by text-mining

Genes (44):
ADNP2 ATF1 ATF2 ATOH1 CAMTA2 CPXCR1 DACH2 ESRRA ESRRB FOXD3 GTF2IRD2 HOXD13 HSF1 KLF14 PKNOX1 PLAGL2 POU3F4 RHOXF2B SCRT2 SNAPC4 TCF3 THAP7 TLX3 ZBED11 ZBTB16
ZC3H8 ZFHX4 ZIM3 ZNF117 ZNF235 ZNF256 ZNF285 ZNF385C ZNF512B ZNF521 ZNF541 ZNF546 ZNF550 ZNF562 ZNF578 ZNF583 ZNF668 ZNF7 ZNF777

Gene set: PMC12464728-HSR2-8-e71283-s008.pdf-366-ZNF784_ZNF784
Study: PMC12464728
